# CTNNB1

Organism: Homo sapiens
Source: Harmonizome dataset Pathway Commons Protein-Protein Interactions
Set type: interacting protein
Association: protein-protein associations from low-throughput or high-throughput protein-protein interaction data
Measurement: association by data aggregation

catenin (cadherin-associated protein), beta 1, 88kDa. The protein encoded by this gene is part of a complex of proteins that constitute adherens junctions (AJs). AJs are necessary for the creation and maintenance of epithelial cell layers by regulating cell growth and adhesion between cells. The encoded protein also anchors the actin cytoskeleton and may be responsible for transmitting the contact inhibition signal that causes cells to stop dividing once the epithelial sheet is complete. Finally, this protein binds to the product of the APC gene, which is mutated in adenomatous polyposis of the colon. Mutations in this gene are a cause of colorectal cancer (CRC), pilomatrixoma (PTR), medulloblastoma (MDB), and ovarian cancer. Three transcript variants encoding the same protein have been found for this gene.[provided by RefSeq, Oct 2009] (NCBI Entrez Gene Database, 1499)

Genes (1723):
AAK1, ABL1, ABLIM3, ABR, ACAD11, ACADS, ACADVL, ACAP2, ACBD5, ACOT11, ACP1, ACSL3, ACSL5, ACTB, ACTG1, ACTG2, ACTN1, ACTN3, ACTN4, ACTR3, ADAM10, ADAP1, ADD1, ADD3, ADGRF5,
ADGRV1, ADRM1, AFDN, AFG3L2, AGK, AGPAT5, AGPS, AGT, AHCTF1, AHCY, AHNAK, AHR, AHSG, AIDA, AIMP2, AIP, AJAP1, AJUBA, AKAP11, AKAP12, AKAP8, AKAP9, AKT1, AKT1S1, AKT2,
ALB, ALDH1B1, ALDOA, ALG3, ALMS1, ALPI, AMER1, AMOT, AMOTL1, AMOTL2, ANAPC1, ANAPC5, ANKFY1, ANKRD11, ANKRD26, ANO5, ANP32A, ANP32B, ANXA1, ANXA11, ANXA2, ANXA3, ANXA4, ANXA5, ANXA6,
ANXA7, ANXA9, AP1B1, AP1G1, AP1M1, AP1M2, AP2A1, AP2A2, AP2B1, AP2M1, AP2S1, AP3D1, AP3S1, APC, APC2, APH1A, APH1B, APMAP, APOB, APP, APPL1, AR, ARAP1, ARCN1, ARF1,
ARF3, ARF4, ARF5, ARF6, ARHGAP1, ARHGAP32, ARHGAP35, ARHGAP8, ARHGEF10L, ARHGEF17, ARHGEF2, ARHGEF4, ARHGEF6, ARHGEF7, ARID4B, ARL1, ARL2, ARL6IP1, ARL8A, ARMC8, ARPC2, ASAH1, ASB2, ASH2L, ASPSCR1,
ATAD3A, ATF2, ATG2A, ATG5, ATG7, ATM, ATP1A1, ATP2A2, ATP2A3, ATP2B4, ATP5F1A, ATP5F1B, ATP5PO, ATP6V0C, ATP6V0D1, ATP6V1A, ATP6V1B2, ATP6V1C1, ATP6V1C2, ATP6V1D, ATP6V1E1, ATP6V1G1, ATP6V1H, AXIN1, AXIN2,
B3GAT3, BACH1, BAG2, BAG5, BAIAP2, BANF1, BASP1, BAZ1A, BAZ1B, BBS9, BCAP29, BCAP31, BCCIP, BCL3, BCL9, BCL9L, BCLAF1, BCR, BDNF, BET1, BICD1, BIN1, BLOC1S5, BLOC1S6, BLTP1,
BOC, BRCA1, BRD8, BRIX1, BSG, BTF3, BTRC, BUD13, BZW1, BZW2, C1QBP, CA9, CAB39, CABLES1, CACYBP, CADPS2, CALM1, CALR, CALU, CAMK2A, CAMK2G, CAMSAP2, CAMSAP3, CANX, CAP1,
CAPZA1, CAPZA2, CAPZB, CARM1, CASK, CASP3, CASP8, CAV1, CBL, CBLL1, CBY1, CCAR1, CCDC106, CCDC50, CCDC77, CCDC85C, CCDC88C, CCDC9, CCNA1, CCNA2, CCND1, CCNE1, CCNT1, CCP110, CCT2,
CCT3, CCT4, CCT5, CCT6A, CD44, CD9, CDC14A, CDC16, CDC27, CDC42, CDC42BPB, CDC42EP1, CDC5L, CDC73, CDH1, CDH10, CDH11, CDH15, CDH16, CDH17, CDH18, CDH2, CDH24, CDH3, CDH5,
CDH6, CDH7, CDH8, CDH9, CDIPT, CDK1, CDK17, CDK2, CDK4, CDK5, CDK5R1, CDK6, CDON, CEBPA, CEBPZ, CELF1, CELF2, CENPV, CEP192, CEP295, CEP72, CEP85, CEP89, CFL1, CGN,
CHD3, CHD4, CHD8, CHM, CHMP1A, CHMP1B, CHMP2A, CHMP4B, CHMP5, CHP1, CHUK, CILK1, CISD2, CKAP5, CLASP1, CLASP2, CLCF1, CLIC1, CLIP1, CLTA, CLTC, CNN1, CNN2, CNOT9, CNPY3,
CNTROB, COG3, COG4, COL17A1, COLGALT1, COMMD3, COPA, COPB1, COPB2, COPE, COPG1, COPG2, COPS3, COPS5, COPS8, COPZ1, CPAP, CPNE1, CPNE3, CPSF1, CPSF6, CPT1A, CPVL, CREBBP, CROCC,
CRYAB, CS, CSE1L, CSNK1A1, CSNK1D, CSNK1E, CSNK2A1, CSNK2A2, CSNK2B, CSPP1, CSTA, CTBP1, CTNNA1, CTNNA2, CTNNA3, CTNNBIP1, CTNND1, CTNND2, CTTN, CTTNBP2NL, CUL1, CUL3, CUL4A, CUL4B, CWC15,
CWC27, CYC1, CYCS, CYFIP1, CYLD, CYTH1, CYTH2, CYTH3, DACT1, DAXX, DAZAP2, DBR1, DCTN2, DCTN3, DDB1, DDOST, DDX1, DDX21, DDX39A, DDX39B, DDX3X, DDX41, DDX5, DDX50, DDX51,
DES, DGKK, DGKQ, DHCR7, DHX33, DHX9, DIAPH1, DIAPH3, DIDO1, DKC1, DKK1, DLD, DLG1, DLG5, DLGAP1, DLGAP4, DNAJC8, DNM2, DNMBP, DNTTIP1, DOCK1, DOCK5, DOCK6, DOCK8, DOT1L,
DRG1, DSC3, DSP, DST, DSTN, DTX3L, DTYMK, DUSP23, DUSP3, DVL1, DVL2, DVL3, DYNC1H1, DYNC1I2, DYNC1LI2, DYNLL2, DYRK1B, E2F3, ECPAS, ECSIT, EDC4, EEF1A1, EEF1A2, EEF1D, EEF2,
EFNA1, EFTUD2, EGF, EGFR, EGR1, EHD1, EHD4, EIF2B1, EIF2B2, EIF2B3, EIF2B4, EIF2B5, EIF2D, EIF4ENIF1, EIF4G2, EIF5A, ELAVL1, ELMO3, EMD, ENAH, ENKD1, ENO1, ENOX2, ENTR1, EP300,
EP400, EPAS1, EPB41L2, EPB41L5, EPCAM, EPHA2, EPS15, EPS15L1, EPS8, EPS8L2, EPS8L3, ERAP1, ERBB2, ERBB3, ERBB4, ERBIN, ERC1, ERGIC1, ERGIC3, ERI2, ERLIN1, ERLIN2, ERMN, ERO1A, ERP29,
ESR1, ESR2, ESYT1, ETHE1, EXOC1, EXOC2, EXOC3, EXOC4, EXOC5, EXOC6, EXOC7, EXOC8, EXOSC9, EZH2, EZR, F2RL2, FAF1, FAM110B, FAM120A, FANCC, FANCI, FANCL, FAR2, FAS, FASN,
FBXW11, FCHO2, FDFT1, FER, FERMT2, FGD4, FGFR1, FGFR1OP2, FH, FHIT, FHL2, FIP1L1, FKBP15, FLG, FLII, FLNB, FLNC, FLOT1, FLT1, FMN1, FMNL1, FMR1, FNBP1L, FNTA, FOXM1,
FOXO1, FOXO3, FOXO4, FRAT1, FRAT2, FRG1, FRMD5, FRMPD3, FSCN1, FTSJ3, FUBP1, FUBP3, FUS, FYN, FYTTD1, FZD1, FZD10, FZD2, FZD3, FZD4, FZD5, FZD6, FZD7, FZD8, FZD9,
G3BP1, G6PD, GAA, GAB1, GANAB, GAPDH, GBF1, GCN1, GDI2, GDNF, GEMIN5, GFAP, GFPT1, GFRA1, GIGYF1, GIGYF2, GIPC1, GJA1, GLIS2, GLS, GLUD2, GLYR1, GNA11, GNA12, GNA13,
GNAI1, GNAI2, GNAI3, GNAS, GNB1, GNB2, GNB3, GNL2, GNL3, GNPAT, GOLGA3, GOLGA4, GOLIM4, GOLPH3, GOPC, GOSR1, GOSR2, GPAM, GPD2, GPRC5A, GPSM2, GRB2, GRIA2, GRIA4, GRIK2,
GRIN1, GRIN2D, GRIP1, GRIPAP1, GRPEL1, GSK3A, GSK3B, GSKIP, GSN, GSPT1, GSTP1, GSTT1, GTF3C1, GTF3C2, GTF3C4, GTF3C5, GTPBP2, GTPBP4, H1-10, H1-2, H1-4, H2AB1, H2AC1, H2AC14, H2AC19,
H2AC20, H2AC4, H2AC6, H2AC7, H2AX, H2AZ1, H2BC1, H2BC11, H2BC12, H2BC12L, H2BC13, H2BC14, H2BC15, H2BC17, H2BC21, H2BC26, H2BC3, H2BC5, H2BC7, H2BC9, H3-3A, H3-4, H3C15, H3C2, H4C6,
HACD3, HADHA, HADHB, HBA2, HCFC1, HCFC2, HDAC1, HDAC4, HDAC6, HDAC7, HEATR4, HELLS, HERC1, HERC5, HGF, HGS, HIC1, HIF1A, HINT1, HIRA, HK1, HLA-A, HLA-B, HLA-C, HLA-H,
HLTF, HMMR, HNF1A, HNF4A, HNRNPA1, HNRNPA2B1, HNRNPF, HNRNPH1, HNRNPK, HNRNPM, HNRNPU, HNRNPUL1, HOOK1, HP1BP3, HR, HSD17B4, HSDL2, HSP90AA1, HSP90AB1, HSP90B1, HSPA1B, HSPA2, HSPA5, HSPA6, HSPA8,
HSPA9, HSPB1, HSPD1, HSPE1, HSPH1, HTATSF1, HTT, IFRD1, IGF1, IGF1R, IGF2BP1, IGHA1, IKBKB, ILF3, ILK, ILKAP, IMMT, IMPA1, INTS3, INTS5, INTS6, IPCEF1, IQCB1, IQGAP1, IQGAP2,
IQGAP3, IQSEC1, ISG15, IST1, ITGA2, ITGA6, ITGB1, ITGB4, JAK1, JCAD, JRK, JUP, KANK1, KAT2A, KAT2B, KATNAL2, KCTD1, KDM1A, KDR, KHDRBS1, KIAA1549, KIAA1671, KIF1A, KIF20B, KIF2A,
KIF4A, KIF5B, KIFC1, KIFC3, KLC1, KLC2, KLC4, KLF4, KLHL40, KMT2A, KMT2D, KPNB1, KRAS, KRI1, KRT1, KRT14, KRT18, KRT7, KRT8, KRT9, L3MBTL3, LAD1, LAGE3, LAMP1, LARP1,
LARP7, LARS1, LAS1L, LATS2, LBR, LDHA, LDHB, LEF1, LEO1, LGALS3, LGALS4, LGALS9, LGMN, LGR5, LIMA1, LIMD1, LIN7C, LLGL2, LMNA, LMNB1, LMNB2, LMO7, LONP1, LRCH4, LRP10,
LRP2, LRP6, LRPPRC, LRRC1, LRRC59, LRRFIP1, LRRFIP2, LSR, LYAR, LYN, LZTS2, MAD2L1, MAGI1, MAGI2, MAGOH, MAP1LC3B, MAP2, MAP2K3, MAP2K4, MAP2K6, MAP3K1, MAPK1, MAPK14, MAPK3, MAPK7,
MAPK8, MAPK8IP3, MAPK9, MAPKAPK3, MAPRE1, MARCKS, MARCKSL1, MARK2, MARVELD2, MASP1, MATR3, MCM2, MCM4, MCM5, MCM6, MCM7, MDH2, MDM2, MEA1, MED1, MED12, MED13, MED14, MED16, MED17,
MED23, MED24, MED27, MED4, MEN1, MEP1B, MET, MGAT3, MIA3, MIDEAS, MIOS, MIPOL1, MITF, MLLT10, MMP16, MMP3, MMP7, MOB1A, MOB4, MOSPD2, MPDZ, MPHOSPH9, MRPL44, MRPL45, MRPS15,
MRPS2, MRPS21, MRPS22, MRPS27, MRPS31, MRPS5, MRPS9, MSH2, MSH6, MTA2, MTOR, MUC1, MVP, MX1, MYBBP1A, MYDGF, MYH14, MYH2, MYH9, MYL6, MYLK2, MYO18A, MYO1B, MYO1C, MYO1E,
MYO3B, MYO6, MYO7A, MYO7B, MYOF, NAA15, NACA, NACC1, NAPG, NARF, NAT10, NBPF8, NCAPG, NCBP1, NCKAP5L, NCOA2, NCOA3, NCSTN, NDRG1, NDRG2, NDUFS1, NECAP2, NECTIN1, NECTIN2, NEK2,
NELL1, NEURL2, NF2, NFKB1, NFKBIA, NHERF1, NIBAN2, NIN, NINL, NIPSNAP1, NIPSNAP2, NLK, NME2P1, NME7, NOC2L, NOL8, NOLC1, NONO, NOP2, NOP56, NOS2, NOS3, NOTCH1, NOTCH2, NOTCH3,
NPLOC4, NR4A1, NR5A1, NR5A2, NRAS, NRBP1, NRIP1, NSD2, NSDHL, NSF, NSMCE3, NTPCR, NTRK2, NUCLEOLIN, NUDC, NUDT4, NUMA1, NUMB, NUP153, NUP160, NUP205, NUP50, NUP62, NUP88, NUP93,
NUP98, OAT, OFD1, OGT, OSBP, OSBPL10, OTUD4, P4HB, PABPC1L, PABPC3, PABPC5, PAK1, PAK2, PAK3, PAK4, PALS1, PARD3, PARP1, PARP2, PARVG, PATJ, PAX3, PBDC1, PBK, PBRM1,
PCBP1, PCLO, PCM1, PCMTD2, PCNA, PCSK1, PDCD4, PDCD6, PDCD6IP, PDCD7, PDIA3, PDIA4, PDS5A, PDS5B, PDZD11, PDZD8, PECAM1, PELP1, PES1, PFKL, PFKP, PFN1, PGAM1, PGAM5, PGAP1,
PGK1, PHB1, PHB2, PHF5A, PHF6, PHGDH, PHLDA1, PHLDB1, PHLDB2, PICK1, PIGS, PIK3C2B, PIK3CA, PIK3R1, PIK3R4, PIMREG, PIN1, PIP5K1A, PIP5K1B, PIP5K1C, PIPOX, PITPNA, PITPNB, PITX2, PKD1,
PKM, PKN2, PKP2, PKP3, PKP4, PLA2G4A, PLA2G4B, PLEC, PLEK2, PLEKHA1, PLEKHA2, PLEKHA5, PLEKHA7, PLEKHF2, PLEKHG1, PLEKHG3, PLEKHH1, PLIN3, PLK1, PLLP, PLS1, PML, PMM1, POLG, POLR2E,
POTEE, PPAN, PPFIA1, PPFIBP1, PPIA, PPIB, PPIF, PPIH, PPM1A, PPP1CA, PPP1CB, PPP1R12A, PPP1R13B, PPP1R2, PPP1R7, PPP1R9B, PPP2CA, PPP2CB, PPP2R1A, PPP2R1B, PPP2R5A, PPP2R5B, PPP2R5C, PPP2R5D, PPP2R5E,
PPP4R3A, PPP5C, PRAF2, PRDX3, PRDX4, PRDX5, PREPL, PRKAB1, PRKACA, PRKAG1, PRKAR1A, PRKAR2A, PRKCA, PRKCD, PRKCI, PRKD1, PRKDC, PRKRA, PRMT1, PROP1, PROSER2, PRPF3, PRPF31, PRPF38B, PRPF6,
PRPH, PRR11, PRRC2C, PSEN1, PSEN2, PSENEN, PSMD1, PSMD2, PSMD6, PTBP1, PTBP2, PTBP3, PTCD3, PTEN, PTGES2, PTGS2, PTH1R, PTK2, PTK6, PTK7, PTN, PTP4A1, PTP4A3, PTPN1, PTPN11,
PTPN12, PTPN13, PTPN14, PTPN6, PTPN9, PTPRB, PTPRC, PTPRD, PTPRF, PTPRG, PTPRJ, PTPRK, PTPRM, PTPRO, PTPRU, PTPRZ1, PUF60, PUM1, PXN, PYGO1, PYGO2, RAB10, RAB11A, RAB11B, RAB13,
RAB14, RAB17, RAB18, RAB19, RAB1A, RAB21, RAB23, RAB2A, RAB2B, RAB33B, RAB35, RAB3GAP1, RAB43, RAB5A, RAB5B, RAB5C, RAB6A, RAB7A, RAB8A, RAB8B, RAB9A, RABAC1, RABEP1, RABL3, RABL6,
RAC1, RAC2, RACGAP1, RACK1, RADIL, RALA, RALB, RALY, RAN, RANBP1, RANBP17, RANBP2, RANBP3, RANGAP1, RAP1A, RAP1B, RAP1GDS1, RAP2B, RAPGEF2, RAPGEF4, RASAL2, RASL11A, RASSF8, RB1, RB1CC1,
RBBP5, RBFOX2, RBM10, RBM14, RBM15, RBM25, RBM39, RBM4, RBM43, RBM47, RBMS1, RBMX, RBMXL2, RBSN, RBX1, RELA, REPS1, RET, RFC1, RGS7, RHEB, RHOA, RHOB, RHOC, RHOT1,
RHOT2, RIF1, RIMS1, RINT1, RMDN3, RMND1, RNF14, RNPC3, ROBO1, RPF2, RPL13AP3, RPL17, RPL18A, RPL21, RPL23, RPL23A, RPL29, RPL32, RPL36, RPL36AL, RPL3L, RPL41, RPL7, RPL7A, RPLP0,
RPLP2, RPN1, RPN2, RPS11, RPS13, RPS15, RPS16, RPS18, RPS24, RPS25, RPS26, RPS26P11, RPS27A, RPS27L, RPS3, RPS4X, RPS4Y1, RPS6, RPS6KA5, RPS7, RPS9, RPSA, RRAS, RRAS2, RRBP1,
RRP12, RRP36, RSF1, RSRC2, RSU1, RTCB, RTN3, RTN4, RUNX3, RUVBL1, RUVBL2, RXRA, RYK, S100A10, S100A11, S100A2, SACK1D, SACK1H, SACM1L, SACS, SALL1, SAR1A, SARNP, SATB1, SCAMP1,
SCAMP2, SCAMP3, SCARB2, SCCPDH, SCD, SCFD1, SCFD2, SCN1A, SCN3A, SCP2, SDAD1, SDCBP, SDF4, SEC16A, SEC22B, SEC23A, SEC31A, SEC61A1, SEC61B, SEL1L, SEPTIN10, SEPTIN11, SEPTIN14, SEPTIN2, SEPTIN7,
SEPTIN8, SEPTIN9, SERAC1, SERBP1, SERPINB4, SERPINH1, SET, SETX, SF3A1, SF3B1, SF3B2, SF3B3, SFMBT1, SFN, SFPQ, SFT2D3, SFXN1, SGK3, SGPL1, SH3KBP1, SHB, SHMT2, SHOC2, SIAH1, SIGMAR1,
SIKE1, SIN3A, SIPA1L1, SIPA1L2, SIPA1L3, SIRT1, SKP1, SLC16A3, SLC1A2, SLC25A1, SLC25A10, SLC25A12, SLC25A13, SLC25A24, SLC25A3, SLC25A33, SLC25A4, SLC25A5, SLC25A6, SLC27A4, SLC2A1, SLC30A9, SLC3A2, SLC7A5, SLC7A6,
SLIT1, SLMAP, SMAD2, SMAD3, SMAD4, SMAD7, SMARCA1, SMARCA4, SMARCA5, SMARCC2, SMC1A, SMC2, SMC3, SMC4, SMN2, SMPD4, SMTN, SNAP23, SNAPIN, SND1, SNF8, SNPH, SNRNP48, SNRPD1, SNTB2,
SNW1, SNX1, SNX12, SNX13, SNX14, SNX2, SNX3, SNX4, SNX5, SORBS1, SOX1, SOX17, SOX2, SOX6, SP1, SPECC1L, SPICE1, SPN, SPRR1A, SPRR1B, SPTAN1, SPTBN1, SQOR, SRC, SRP54,
SRP72, SRP9, SRPK1, SRRM1, SRSF2, SRSF5, SSR1, SSRP1, SSX2IP, ST6GAL2, STAG1, STAM, STAMBPL1, STARD10, STARD5, STAT1, STAT3, STEAP3, STIP1, STK24, STK39, STOML2, STRAP, STRIP1, STRN,
STRN3, STRN4, STT3A, STT3B, STX12, STX16, STX17, STX18, STX3, STX4, STX5, STXBP2, STXBP3, STXBP4, STXBP5, SUGP2, SUMO1, SUMO2, SUN2, SUPT16H, SUSD1, SUV39H1, SWAP70, SYK, SYNE2,
SYNGAP1, SYNJ2BP, TACSTD2, TADA2A, TADA3, TAF15, TAGLN2, TANC2, TAP1, TAP2, TARDBP, TAX1BP3, TBC1D4, TBK1, TBKBP1, TBL1X, TBL1XR1, TBX5, TCERG1, TCF20, TCF3, TCF4, TCF7, TCF7L1, TCF7L2,
TCHP, TCOF1, TCP1, TEC, TECR, TENT4A, TERT, TEX10, TEX15, TFAP2A, TFDP1, TFRC, TGFB1, TGFB3, TGFBR1, TGFBR2, TGM2, THOC6, THRAP3, TIMM9, TJP1, TJP2, TLE1, TLN1, TLN2,
TM9SF1, TMED10, TMEM109, TMEM33, TMOD2, TMOD3, TMPO, TMTC2, TMX1, TNFAIP8, TNIK, TNRC6B, TNXB, TOB1, TOGARAM1, TOM1, TOP2A, TP53BP2, TPD52, TPD52L2, TPI1, TPM1, TPM3, TPM4, TPX2,
TRAPPC3, TRAPPC4, TRIM21, TRIM23, TRIM24, TRIM27, TRIM28, TRIM33, TRIM37, TRIP10, TRRAP, TSPAN8, TTC39B, TTC7A, TTK, TUBA1A, TUBB, TXLNA, TXLNG, TXNDC5, U2AF2, UBA1, UBA52, UBC, UBE2B,
UBE2D1, UBE2D2, UBE2I, UBE2N, UCHL1, UCHL3, UCK2, UHRF1, UHRF2, ULK3, UNC45A, UNC93B1, UPF1, UQCRC1, UQCRC2, URGCP, USE1, USH1C, USP39, USP54, USP8, USP9X, UTP18, VAC14, VAMP3,
VAMP7, VAMP8, VAPA, VAPB, VASP, VAV2, VCL, VDAC1, VDAC2, VDAC3, VDR, VEZT, VIM, VIPAS39, VPS13A, VPS16, VPS18, VPS25, VPS26A, VPS28, VPS29, VPS33A, VPS33B, VPS35, VPS36,
VPS37B, VPS4A, VPS4B, VPS51, VSNL1, VTA1, VTI1A, WASF2, WASHC2A, WASL, WDR18, WDR43, WDR62, WNK1, WNT1, WNT10A, WNT10B, WNT11, WNT16, WNT2, WNT2B, WNT3, WNT3A, WNT4, WNT5A,
WNT5B, WNT6, WNT7A, WNT7B, WNT8A, WNT8B, WNT9A, WNT9B, WRN, WWC1, WWTR1, XAB2, XIRP1, XPC, XPO1, XPO4, XPO7, XPOT, XPR1, XRCC5, XRCC6, XRN2, YAP1, YBX1, YES1,
YTHDC2, YTHDF1, YWHAB, YWHAG, YWHAH, YWHAZ, ZBED4, ZBTB33, ZC3H11A, ZC3H15, ZC3H18, ZFPL1, ZFYVE1, ZFYVE9, ZMAT5, ZNF148, ZNF185, ZNF300, ZNF318, ZW10, ZWILCH, ZWINT, ZYX

Link: http://www.ncbi.nlm.nih.gov/gene/1499
